Curated Gene Ontology annotations of one organism
Evidence codes: EXP inferred from experiment; IDA direct assay; ISS sequence or structural similarity

extracellular region (cellular component, GO:0005576)
- Q32ZD5 (Genome polyprotein): located in, ISS

host cell cytoplasm (cellular component, GO:0030430)
- Q32ZD5: located in, ISS

host cell endoplasmic reticulum membrane (cellular component, GO:0044167)
- Q32ZD5: located in, ISS

host cell nucleus (cellular component, GO:0042025)
- Q32ZD5: located in, ISS

virion membrane (cellular component, GO:0055036)
- Q32ZD5: located in, ISS

ATP hydrolysis activity (molecular function, GO:0016887)
- Q32ZD5: enables, EXP PMID:18004778

RNA helicase activity (molecular function, GO:0003724)
- Q32ZD5: enables, IDA PMID:18004778

Organism: Kokobera virus
